sensitive to ethanol during vegetative growth (part 2 of 3)
Schizosaccharomyces pombe, PomBase single-locus phenotype annotations

A phenotype observed in the vegetative growth phase of the life cycle in which cells show increased sensitivity to ethanol. Cells stop growing (and may die) at a concentration of ethanol that allows wild type cells to grow.

Identifier: FYPO:0000842
Synonyms: hypersensitive to ethanol during vegetative growth; sensitive to ethyl alcohol during vegetative growth
Parent terms: is a increased sensitivity to chemical during vegetative growth

Genes whose perturbation gives this phenotype, continued:
- mmp2: mmp2delta (deletion, cell growth assay) PMID:37787768
- mgr2: mgr2delta (deletion, cell growth assay) PMID:37787768
- whi2 (phosphatase activator): whi2delta (deletion, cell growth assay) PMID:37787768
- pet117: pet117delta (deletion, cell growth assay) PMID:37787768
- spe1: spe1delta (deletion, cell growth assay) PMID:37787768
- SPOM_SPBC17A3.05C: SPBC17A3.05cdelta (deletion, cell growth assay) PMID:37787768
- rps2801: rps2801delta (deletion, cell growth assay) PMID:37787768
- amk2: amk2delta (deletion, cell growth assay) PMID:37787768
- spo9: spo9delta (deletion, cell growth assay) PMID:37787768
- alg8: alg8delta (deletion, cell growth assay) PMID:37787768
- pap1: pap1delta (deletion, cell growth assay) PMID:37787768
- pan2: pan2delta (deletion, cell growth assay) PMID:37787768
- srs2: srs2delta (deletion, cell growth assay) PMID:37787768
- int6: int6delta (deletion, cell growth assay) PMID:37787768
- SPOM_SPCC4G3.12C: SPCC4G3.12cdelta (deletion, cell viability assay) PMID:34984977
- smd3: smd3delta (deletion, cell growth assay) PMID:37787768
- rps1502: rps1502delta (deletion, cell growth assay) PMID:37787768
- utp502: utp502delta (deletion, cell growth assay) PMID:37787768
- ccs1: ccs1delta (deletion, cell growth assay) PMID:37787768
- lem2: lem2delta (deletion, cell growth assay) PMID:37787768
- sds23: sds23delta (deletion, cell growth assay) PMID:37787768
- coq5: coq5delta (deletion, cell growth assay) PMID:37787768
- mim1: mim1delta (deletion, cell growth assay) PMID:37787768
- atp10: atp10delta (deletion, cell growth assay) PMID:37787768
- did2: did2delta (deletion, cell growth assay) PMID:37787768
- rsc58 (RSC complex subunit Rsc58): rsc58delta (deletion, cell growth assay) PMID:37787768
- cwf19: cwf19delta (deletion, cell growth assay) PMID:37787768
- saf1: saf1delta (deletion, cell growth assay) PMID:37787768
- vps36: vps36delta (deletion, cell growth assay) PMID:37787768
- pku80: pku80delta (deletion, cell growth assay) PMID:37787768
- ubx2: ubx2delta (deletion, cell growth assay) PMID:37787768
- sft1: sft1delta (deletion, cell growth assay) PMID:37787768
- sin1: sin1delta (deletion, cell growth assay) PMID:37787768
- apl2: apl2delta (deletion, cell growth assay) PMID:37787768
- rpp102: rpp102delta (deletion, cell growth assay) PMID:37787768
- gcn5: gcn5delta (deletion, cell growth assay) PMID:37787768
- rps502: rps502delta (deletion, cell growth assay) PMID:37787768
- pmt3: pmt3delta (deletion, cell growth assay) PMID:37787768
- hip4: hip4delta (deletion, cell growth assay) PMID:37787768
- fft3: fft3delta (deletion, cell growth assay) PMID:37787768
- cdr1: cdr1delta (deletion, cell growth assay) PMID:37787768
- dis2: dis2delta (deletion, cell growth assay) PMID:37787768
- elp2 (elongator complex subunit Elp2): elp2delta (deletion, cell growth assay) PMID:37787768
- snr1: snr1delta (deletion, cell growth assay) PMID:37787768
- erm1 (metallopeptidase 1): erm1delta (deletion, cell growth assay) PMID:34984977; erm1delta (deletion, cell growth assay) PMID:37787768
- ies6: ies6delta (deletion, cell growth assay) PMID:37787768
- aly3: aly3delta (deletion, cell growth assay) PMID:37787768
- coq6: coq6delta (deletion, cell growth assay) PMID:37787768
- SPOM_SPAC24B11.07C: SPAC24B11.07cdelta (deletion, cell growth assay) PMID:37787768
- sol1: sol1delta (deletion, cell growth assay) PMID:37787768
- res2 (MBF transcription factor complex subunit Res2): res2delta (deletion, cell growth assay) PMID:37787768
- bdf2 (bromodomain-containing protein): bdf2delta (deletion, cell growth assay) PMID:37787768
- brl2: brl2delta (deletion, cell growth assay) PMID:37787768
- pos5: pos5delta (deletion, cell growth assay) PMID:37787768
- pmc3: pmc3delta (deletion, cell growth assay) PMID:37787768
- rps1002: rps1002delta (deletion, cell growth assay) PMID:37787768
- atp17: atp17delta (deletion, cell growth assay) PMID:37787768
- reb1: reb1delta (deletion, cell viability assay) PMID:34984977; reb1delta (deletion, cell growth assay) PMID:37787768
- tcd1: tcd1delta (deletion, cell growth assay) PMID:37787768
- caf1: caf1delta (deletion, cell growth assay) PMID:37787768
- fnp1 (folliculin complex subunit fnp1): fnp1delta (deletion, cell growth assay) PMID:37787768
- sce3: sce3delta (deletion, cell viability assay) PMID:34984977
- rpl3602 (60S ribosomal protein L36): rpl3602delta (deletion, cell growth assay) PMID:37787768
- mmt1: mmt1delta (deletion, cell growth assay) PMID:37787768
- mca1: mca1delta (deletion, cell growth assay) PMID:37787768
- set1: set1delta (deletion, cell growth assay) PMID:37787768
- sgp1: sgp1delta (deletion, cell growth assay) PMID:37787768
- coq7: coq7delta (deletion, cell growth assay) PMID:37787768
- php3: php3delta (deletion, cell growth assay) PMID:37787768
- ies4: ies4delta (deletion, cell growth assay) PMID:37787768
- tim15 (TIM23 translocase complex subunit Tim15): zim17delta (deletion, cell growth assay) PMID:37787768
- tim11: tim11delta (deletion, cell growth assay) PMID:37787768
- dri1: dri1delta (deletion, cell viability assay) PMID:34984977; dri1delta (deletion, cell growth assay) PMID:37787768
- new20: new20delta (deletion, cell growth assay) PMID:37787768
- eno101 (enolase): eno101delta (deletion, cell growth assay) PMID:37787768
- gsa1: gsa1delta (deletion, cell growth assay) PMID:37787768
- git3: git3delta (deletion, cell growth assay) PMID:34984977
- hrp3 (CHD family chromatin remodeller Hrp3): hrp3delta (deletion, cell growth assay) PMID:37787768
- apn2: apn2delta (deletion, cell growth assay) PMID:37787768
- kti12: kti12delta (deletion, cell growth assay) PMID:37787768
- mtf2: mtf2delta (deletion, cell growth assay) PMID:37787768
- pqr1: pqr1delta (deletion, cell growth assay) PMID:37787768
- thi2: thi2delta (deletion, cell growth assay) PMID:37787768
- thi1: thi1delta (deletion, cell growth assay) PMID:37787768
- spc19: spc19delta (deletion, cell growth assay) PMID:37787768
- mug8 (protein mug8): mug8delta (deletion, cell growth assay) PMID:37787768
- vps25: vps25delta (deletion, cell growth assay) PMID:37787768
- htr12: htr12delta (deletion, cell growth assay) PMID:37787768
- ufd2: ufd2delta (deletion, cell growth assay) PMID:37787768
- dnf2 (phospholipid-transporting ATPase): dnf2delta (deletion, cell growth assay) PMID:37787768
- wdr44 (WD repeat-containing protein): wdr44delta (deletion, cell growth assay) PMID:34984977; wdr44delta (deletion, cell growth assay) PMID:37787768
- qcr9: qcr9delta (deletion, cell growth assay) PMID:37787768
- SPOM_SPAC2F3.18C: SPAC2F3.18cdelta (deletion, cell growth assay) PMID:37787768
- amo1: amo1delta (deletion, cell growth assay) PMID:37787768
- sfr1: sfr1delta (deletion, cell growth assay) PMID:37787768
- pds5: pds5delta (deletion, cell growth assay) PMID:37787768
- met6: met6delta (deletion, cell growth assay) PMID:37787768
- wsc1: wsc1delta (deletion, cell growth assay) PMID:37787768
- nts1: nts1delta (deletion, cell growth assay) PMID:37787768
- ubp15: ubp15delta (deletion, cell growth assay) PMID:37787768
- puf4: puf4delta (deletion, cell growth assay) PMID:37787768
- emc1: emc1delta (deletion, cell growth assay) PMID:37787768
- mtl3: mtl3delta (deletion, cell growth assay) PMID:37787768
- rps2802: rps2802delta (deletion, cell growth assay) PMID:37787768
- sck1: sck1delta (deletion, cell growth assay) PMID:37787768
- ppr3: ppr3delta (deletion, cell growth assay) PMID:37787768
- art1 (arrestin-related substrate adaptor for RhoGEF, Art1): art1delta (deletion, cell growth assay) PMID:37787768
- met8: met8delta (deletion, cell growth assay) PMID:37787768
- mrpl50: mrpl50delta (deletion, cell growth assay) PMID:37787768
- cnp3: cnp3delta (deletion, cell growth assay) PMID:37787768
- hrd3: hrd3delta (deletion, cell growth assay) PMID:37787768
- hst2: hst2delta (deletion, cell growth assay) PMID:37787768
- SPOM_SPCC594.04C: SPCC594.04cdelta (deletion, cell growth assay) PMID:37787768
- mph1: mph1delta (deletion, cell growth assay) PMID:37787768
- SPOM_SPAC1071.09C: djc9delta (deletion, cell growth assay) PMID:37787768
- hom6: hom6delta (deletion, cell growth assay) PMID:37787768
- mms19: mms19delta (deletion, cell growth assay) PMID:37787768
- idh1 (isocitrate dehydrogenase (NAD(+)) Idh1): idh1delta (deletion, cell growth assay) PMID:37787768
- SPOM_SPAC9.06C: mta3delta (deletion, cell growth assay) PMID:37787768
- duo1 (DASH complex subunit Duo1): duo1delta (deletion, cell growth assay) PMID:37787768
- rpl1101: rpl1101delta (deletion, cell growth assay) PMID:37787768
- atp25: atp25delta (deletion, cell growth assay) PMID:37787768
- ckb1: ckb1delta (deletion, cell growth assay) PMID:37787768
- SPOM_SPAC694.02: SPAC694.02delta (deletion, cell viability assay) PMID:34984977; SPAC694.02delta (deletion, cell growth assay) PMID:37787768
- npr2: npr2delta (deletion, cell growth assay) PMID:37787768
- cmr2 (AMP binding enzyme): cmr2delta (deletion, cell growth assay) PMID:37787768
- rgf2: rgf2delta (deletion, cell growth assay) PMID:37787768
- rpl2702: rpl2702delta (deletion, cell growth assay) PMID:37787768
- atf1: atf1delta (deletion, cell growth assay) PMID:37787768
- tor1: tor1delta (deletion, cell growth assay) PMID:37787768
- SPOM_SPAC1687.17C (Der1 family protein): SPAC1687.17cdelta (deletion, cell growth assay) PMID:37787768
- pld1: pld1delta (deletion, cell growth assay) PMID:37787768
- ccp1: ccp1delta (deletion, cell growth assay) PMID:37787768
- gcs2: gcs2delta (deletion, cell growth assay) PMID:37787768
- SPOM_SPCC4F11.03C: SPCC4F11.03cdelta (deletion, cell growth assay) PMID:37787768
- cyc3: cyc3delta (deletion, cell growth assay) PMID:37787768
- hmt2: hmt2delta (deletion, cell growth assay) PMID:37787768
- rsv1: rsv1delta (deletion, cell growth assay) PMID:37787768; rsv1delta (deletion, cell growth assay) PMID:28342076
- tlg2: tlg2delta (deletion, cell growth assay) PMID:37787768
- fma2: fma2delta (deletion, cell growth assay) PMID:37787768
- swi3: swi3delta (deletion, cell growth assay) PMID:37787768
- lys1: lys1delta (deletion, cell growth assay) PMID:37787768
- tcb1: tcb1delta (deletion, cell growth assay) PMID:37787768
- SPOM_SPAC1952.06C: SPAC1952.06cdelta (deletion, cell growth assay) PMID:37787768
- rad51 (RecA family recombinase RAD51): rad51delta (deletion, cell growth assay) PMID:37787768
- ura5: ura5delta (deletion, cell growth assay) PMID:37787768
- SPOM_SPAC18B11.11: SPAC18B11.11delta (deletion, cell growth assay) PMID:37787768
- scn3: scn3delta (deletion, cell viability assay) PMID:34984977
- acl1: acl1delta (deletion, cell growth assay) PMID:37787768
- SPOM_SPAC8F11.08C (esterase/lipase): SPAC8F11.08cdelta (deletion, cell growth assay) PMID:37787768
- pmp1: pmp1delta (deletion, cell growth assay) PMID:37787768
- pex14: pex14delta (deletion, cell growth assay) PMID:37787768
- rpl803: rpl803delta (deletion, cell growth assay) PMID:37787768
- mag2: mag2delta (deletion, cell growth assay) PMID:37787768
- gcn3: gcn3delta (deletion, cell growth assay) PMID:37787768
- set11: set11delta (deletion, cell growth assay) PMID:37787768
- fhl1: fhl1delta (deletion, cell growth assay) PMID:37787768
- tma20: tma20delta (deletion, cell growth assay) PMID:37787768
- vps17: vps17delta (deletion, cell growth assay) PMID:37787768
- ypt71 (GTPase Ypt71): ypt71delta (deletion, cell growth assay) PMID:37787768
- rrp8: rrp8delta (deletion, cell growth assay) PMID:37787768
- vta1: vta1delta (deletion, cell growth assay) PMID:37787768
- pmk1 (MAP kinase Pmk1): pmk1delta (deletion, cell growth assay) PMID:37787768
- rst2: rst2delta (deletion, cell viability assay) PMID:34984977
- loz1: loz1delta (deletion, cell growth assay) PMID:37787768
- clg1: clg1delta (deletion, cell growth assay) PMID:37787768
- ksp1: ksp1delta (deletion, cell growth assay) PMID:37787768
- sua1 (sulfate adenylyltransferase): sua1delta (deletion, cell growth assay) PMID:37787768
- arg1 (acetylornithine aminotransferase): arg1delta (deletion, cell growth assay) PMID:37787768
- ric1: ric1delta (deletion, cell growth assay) PMID:37787768
- csr101: csr101delta (deletion, cell growth assay) PMID:37787768
- atp16: atp16delta (deletion, cell growth assay) PMID:37787768
- zrt1: zrt1delta (deletion, cell growth assay) PMID:37787768
- fra2: fra2delta (deletion, cell growth assay) PMID:37787768
- pdb1: pdb1delta (deletion, cell growth assay) PMID:34984977
- ima1 (inner nuclear membrane protein Ima1): ima1delta (deletion, cell growth assay) PMID:37787768
- mms1: mms1delta (deletion, cell growth assay) PMID:37787768
- coq9: coq9delta (deletion, cell growth assay) PMID:37787768
- sgf11: sgf11delta (deletion, cell growth assay) PMID:37787768
- spo5: spo5delta (deletion, cell growth assay) PMID:37787768
- cul4: cul4delta (deletion, cell growth assay) PMID:37787768
- ptc4: ptc4delta (deletion, cell growth assay) PMID:37787768
- SPOM_SPAC29E6.09: SPAC29E6.09delta (deletion, cell growth assay) PMID:37787768
- dph1: dph1delta (deletion, cell growth assay) PMID:37787768
- ryh1: ryh1delta (deletion, cell growth assay) PMID:37787768
- rhp18: rhp18delta (deletion, cell growth assay) PMID:37787768
- pin1: pin1delta (deletion, cell growth assay) PMID:37787768
- ain1 (alpha-actinin): ain1delta (deletion, cell growth assay) PMID:37787768
- dnm1: dnm1delta (deletion, cell growth assay) PMID:37787768
- nmt1: nmt1delta (deletion, cell growth assay) PMID:37787768
- coa3: coa3delta (deletion, cell growth assay) PMID:37787768
- ani1: ani1delta (deletion, cell growth assay) PMID:37787768
- SPOM_SPAC7D4.12C: SPAC7D4.12cdelta (deletion, cell growth assay) PMID:37787768
- med20: med20delta (deletion, cell growth assay) PMID:37787768
- dcd1: dcd1delta (deletion, cell growth assay) PMID:37787768
- pdt1: pdt1delta (deletion, cell growth assay) PMID:37787768
- pom1: pom1delta (deletion, cell growth assay) PMID:37787768
- usp102: usp102delta (deletion, cell growth assay) PMID:37787768
- rsa3: rsa3delta (deletion, cell growth assay) PMID:37787768
- cay1: cay1delta (deletion, cell growth assay) PMID:37787768
- met11: met11delta (deletion, cell growth assay) PMID:37787768
- SPOM_SPBC365.16: SPBC365.16delta (deletion, cell growth assay) PMID:37787768
- cdc73 (Cdc73 family RNA polymerase II accessory factor): cdc73delta (deletion, cell growth assay) PMID:37787768
- ccc2: ccc2delta (deletion, cell growth assay) PMID:37787768
- inp53: inp53delta (deletion, cell growth assay) PMID:37787768
- mso1: mso1delta (deletion, cell growth assay) PMID:37787768
- grx5: grx5delta (deletion, cell growth assay) PMID:37787768
- aps3: aps3delta (deletion, cell growth assay) PMID:37787768
- caa1: caa1delta (deletion, cell growth assay) PMID:37787768
- sor1: sor1delta (deletion, cell growth assay) PMID:37787768
- SPOM_SPBC18E5.08: SPBC18E5.08delta (deletion, cell growth assay) PMID:37787768
- rpl1601: rpl1601delta (deletion, cell growth assay) PMID:37787768
- eaf7: eaf7delta (deletion, cell growth assay) PMID:37787768
- swi6: swi6delta (deletion, cell growth assay) PMID:37787768
- siw14: siw14delta (deletion, cell growth assay) PMID:37787768
- nxt3: nxt3delta (deletion, cell growth assay) PMID:37787768
- naa50: naa50delta (deletion, cell growth assay) PMID:37787768
- msh1: msh1delta (deletion, cell growth assay) PMID:37787768
- gcn1: gcn1delta (deletion, cell growth assay) PMID:37787768
- air1: air1delta (deletion, cell growth assay) PMID:37787768
- ade8: ade8delta (deletion, cell growth assay) PMID:37787768
- shm1: shm1delta (deletion, cell growth assay) PMID:37787768
- coq11: coq11delta (deletion, cell growth assay) PMID:37787768
- csn4: csn4delta (deletion, cell growth assay) PMID:37787768
- laf2: laf2delta (deletion, cell growth assay) PMID:37787768
- gyp10: gyp10delta (deletion, cell growth assay) PMID:37787768
- spc2: spc2delta (deletion, cell growth assay) PMID:37787768
- pex5: pex5delta (deletion, cell growth assay) PMID:37787768
- lsg1: lsg1delta (deletion, cell growth assay) PMID:37787768
- otg3: otg3delta (deletion, cell growth assay) PMID:37787768
- cch1: cch1delta (deletion, cell growth assay) PMID:37787768
- swr1: swr1delta (deletion, cell growth assay) PMID:37787768
- pho2: pho2delta (deletion, cell growth assay) PMID:37787768
- pmp31: pmp31delta (deletion, cell growth assay) PMID:37787768
- sif3: sif3delta (deletion, cell growth assay) PMID:37787768
- red1: red1delta (deletion, cell growth assay) PMID:37787768
- mrpl1: mrpl1delta (deletion, cell growth assay) PMID:34984977; mrpl1delta (deletion, cell growth assay) PMID:37787768
- SPOM_SPBC3F6.01C (serine/threonine protein phosphatase): hpp5delta (deletion, cell growth assay) PMID:37787768
- erg32: erg32delta (deletion, cell growth assay) PMID:37787768
- dbl2 (DNA recombination protein Dbl2): dbl2delta (deletion, cell growth assay) PMID:34984977; dbl2delta (deletion, cell growth assay) PMID:37787768
- SPOM_SPBC12C2.03C: SPBC12C2.03cdelta (deletion, cell growth assay) PMID:37787768
- ssn6: ssn6delta (deletion, cell growth assay) PMID:37787768
- nup124: nup124delta (deletion, cell growth assay) PMID:37787768
- ath1 (ataxin-2-like protein): ath1delta (deletion, cell growth assay) PMID:37787768
- rpl2402: rpl2402delta (deletion, cell growth assay) PMID:37787768
- any1: any1delta (deletion, cell growth assay) PMID:29199950
- plc1: plc1delta (deletion, cell growth assay) PMID:37787768
- ctf18: ctf18delta (deletion, cell growth assay) PMID:37787768
- nop16: nop16delta (deletion, cell growth assay) PMID:37787768
- nrm1: nrm1delta (deletion, cell growth assay) PMID:37787768
- kgd2: kgd2delta (deletion, cell growth assay) PMID:37787768
- wbp4: wbp4delta (deletion, cell growth assay) PMID:37787768
- ada1: ada1delta (deletion, cell growth assay) PMID:37787768
- vps901: vps901delta (deletion, cell growth assay) PMID:37787768
- dbl6: dbl6delta (deletion, cell growth assay) PMID:37787768
- mid2: mid2delta (deletion, cell growth assay) PMID:37787768
- ilv3: ilv3delta (deletion, cell growth assay) PMID:37787768
- mde4: mde4delta (deletion, cell growth assay) PMID:37787768
- pof3: pof3delta (deletion, cell growth assay) PMID:37787768
- yam8: yam8delta (deletion, cell growth assay) PMID:37787768
- tan1 (tRNA acetyltransferase): tan1delta (deletion, cell growth assay) PMID:37787768
- gpp74: gpp74delta (deletion, cell growth assay) PMID:37787768
- erd2: erd2delta (deletion, cell growth assay) PMID:37787768
- smp4: smp4delta (deletion, cell growth assay) PMID:37787768
- SPOM_SPBC2A9.14: SPBC2A9.14delta (deletion, cell growth assay) PMID:37787768
- cps3: cps3delta (deletion, cell growth assay) PMID:37787768
- mtx1: mtx1delta (deletion, cell growth assay) PMID:37787768
- rsc4: rsc4delta (deletion, cell growth assay) PMID:37787768
- scd2: scd2delta (deletion, cell growth assay) PMID:37787768
- SPOM_SPAC1039.08: soa1delta (deletion, cell growth assay) PMID:37787768
- omh6: omh6delta (deletion, cell growth assay) PMID:37787768
- glt1: glt1delta (deletion, cell growth assay) PMID:37787768
- SPOM_SPBC3E7.07C: SPBC3E7.07cdelta (deletion, cell growth assay) PMID:37787768
- rad1: rad1delta (deletion, cell growth assay) PMID:37787768
- mrpl39: mrpl39delta (deletion, cell growth assay) PMID:34984977
- arg4: arg4delta (deletion, cell growth assay) PMID:37787768
- scp1: scp1delta (deletion, cell growth assay) PMID:37787768
- rpl302: rpl302delta (deletion, cell growth assay) PMID:37787768
- ubp16: ubp16delta (deletion, cell growth assay) PMID:37787768
- SPOM_SPAC27E2.03C: ola1delta (deletion, cell growth assay) PMID:34984977; ola1delta (deletion, cell growth assay) PMID:37787768
- ime4 (mRNA (2'-O-methyladenosine-N(6)-)-methyltransferase): ime4delta (deletion, cell growth assay) PMID:37787768
- msn5: msn5delta (deletion, cell growth assay) PMID:37787768
- dhm2: dhm2delta (deletion, cell growth assay) PMID:37787768
- cox5: cox5delta (deletion, cell growth assay) PMID:37787768
- rpl1102: rpl1102delta (deletion, cell growth assay) PMID:37787768
- nce103: nce103delta (deletion, cell growth assay) PMID:37787768
- smp1: smp1delta (deletion, cell growth assay) PMID:37787768
- mid1: mid1delta (deletion, cell growth assay) PMID:37787768
- rud3: rud3delta (deletion, cell growth assay) PMID:37787768
- rps23: rps23delta (deletion, cell growth assay) PMID:37787768
- cph1 (Clr6 histone deacetylase-associated PHD protein-1 Cph1): cph1delta (deletion, cell growth assay) PMID:37787768
- SPOM_SPCC63.06: wdr89delta (deletion, cell viability assay) PMID:34984977; wdr89delta (deletion, cell growth assay) PMID:37787768
- SPOM_SPAC27D7.11C: SPAC27D7.11cdelta (deletion, cell growth assay) PMID:37787768
- pex3: pex3delta (deletion, cell growth assay) PMID:37787768
- nbs1: nbs1delta (deletion, cell growth assay) PMID:37787768
- rpl1502: rpl1502delta (deletion, cell growth assay) PMID:37787768
- rps1602: rps1602delta (deletion, cell growth assay) PMID:37787768
- bub1: bub1delta (deletion, cell growth assay) PMID:37787768
- etr1: etr1delta (deletion, cell growth assay) PMID:37787768
- sus1: sus1delta (deletion, cell growth assay) PMID:37787768
- mtl2: mtl2delta (deletion, cell growth assay) PMID:37787768
- new14: new14delta (deletion, cell growth assay) PMID:37787768
- rrp17: rrp17delta (deletion, cell growth assay) PMID:37787768
- ilv1: ilv1delta (deletion, cell growth assay) PMID:37787768
- ndi1: ndi1delta (deletion, cell growth assay) PMID:37787768
- pex6: pex6delta (deletion, cell growth assay) PMID:37787768
- arp42: arp42delta (deletion, cell growth assay) PMID:37787768
- mpn1: mpn1delta (deletion, cell growth assay) PMID:37787768
- byr3: byr3delta (deletion, cell growth assay) PMID:37787768
- pmc1: pmc1delta (deletion, cell growth assay) PMID:37787768
- rpl4101 (60S ribosomal protein L41): rpl4101delta (deletion, cell growth assay) PMID:37787768
- rps2402: rps2402delta (deletion, cell growth assay) PMID:34984977
- pabp: pabpdelta (deletion, cell growth assay) PMID:37787768
- dnt1: dnt1delta (deletion, cell growth assay) PMID:37787768
- rep2: rep2delta (deletion, cell growth assay) PMID:37787768
- pck1: pck1delta (deletion, cell growth assay) PMID:37787768
- ptc1: ptc1delta (deletion, cell growth assay) PMID:37787768
- puf6: puf6delta (deletion, cell growth assay) PMID:37787768
- mbx1: mbx1delta (deletion, cell growth assay) PMID:37787768
- alg6: alg6delta (deletion, cell growth assay) PMID:37787768
- nst1: nst1delta (deletion, cell growth assay) PMID:37787768
- rpl401: rpl401delta (deletion, cell growth assay) PMID:37787768
- met3: met3delta (deletion, cell growth assay) PMID:37787768
- ssp2: ssp2delta (deletion, cell growth assay) PMID:37787768
- alg14: alg14delta (deletion, cell growth assay) PMID:37787768
- psg1: psg1delta (deletion, cell growth assay) PMID:37787768
- sgf29: sgf29delta (deletion, cell growth assay) PMID:37787768
- prw1: prw1delta (deletion, cell growth assay) PMID:37787768
- pht1: pht1delta (deletion, cell viability assay) PMID:34984977; pht1delta (deletion, cell growth assay) PMID:37787768
- cfh1: cfh1delta (deletion, cell growth assay) PMID:37787768
- shd1: shd1delta (deletion, cell viability assay) PMID:34984977; shd1delta (deletion, cell growth assay) PMID:37787768
- emc6: emc6delta (deletion, cell growth assay) PMID:37787768
- tcb3: tcb3delta (deletion, cell growth assay) PMID:37787768
- leu1: leu1delta (deletion, cell growth assay) PMID:37787768
- tls1: tls1delta (deletion, cell growth assay) PMID:37787768
- tsc1: tsc1delta (deletion, cell growth assay) PMID:37787768
- ppa2: ppa2delta (deletion, cell growth assay) PMID:37787768
- rps1401: rps1401delta (deletion, cell growth assay) PMID:37787768
- rps402: rps402delta (deletion, cell growth assay) PMID:37787768
- atd1: atd1delta (deletion, cell growth assay) PMID:37787768
- tam6: dmo2delta (deletion, cell growth assay) PMID:37787768
- rad24: rad24delta (deletion, cell growth assay) PMID:37787768
- pac4 (proteasome assembly chaperone Pac4): pac4delta (deletion, cell growth assay) PMID:37787768
- lsk1: lsk1delta (deletion, cell growth assay) PMID:37787768
- dsc3: dsc3delta (deletion, cell growth assay) PMID:37787768
- eri1: eri1delta (deletion, cell growth assay) PMID:37787768
- izh2: izh2delta (deletion, cell growth assay) PMID:37787768
- arp8: arp8delta (deletion, cell growth assay) PMID:37787768
- erg28: erg28delta (deletion, cell growth assay) PMID:37787768
- mcs4: mcs4delta (deletion, cell growth assay) PMID:37787768
- tea4: tea4delta (deletion, cell growth assay) PMID:37787768
- dsc4 (DSC E3 ubiquitin ligase complex subunit Dsc4): dsc4delta (deletion, cell growth assay) PMID:37787768
- mpc2: mpc2delta (deletion, cell growth assay) PMID:37787768
- crr1: crr1delta (deletion, cell growth assay) PMID:37787768
- mpr1: mpr1delta (deletion, cell growth assay) PMID:37787768
- SPOM_SPAC56E4.03 (aromatic aminotransferase): SPAC56E4.03delta (deletion, cell growth assay) PMID:37787768
- nbl1 (borealin N terminal domain-containing protein): nbl1delta (deletion, cell growth assay) PMID:37787768
- uap1: uap1delta (deletion, cell growth assay) PMID:37787768
- hut1: hut1delta (deletion, cell growth assay) PMID:37787768
- mod5 (Tea1-anchoring protein Mod5): mod5delta (deletion, cell growth assay) PMID:37787768
- lsm8 (U6 snRNP-associated protein Lsm8): lsm8delta (deletion, cell growth assay) PMID:37787768
- ent3: ent3delta (deletion, cell growth assay) PMID:37787768
- ppr8: ppr8delta (deletion, cell growth assay) PMID:37787768
- rnf170: rnf170delta (deletion, cell growth assay) PMID:37787768
- tif310: tif310delta (deletion, cell growth assay) PMID:34984977
- cgs2: cgs2delta (deletion, cell growth assay) PMID:37787768
- rad26: rad26delta (deletion, cell growth assay) PMID:37787768
- mfc1: mfc1delta (deletion, cell growth assay) PMID:37787768
- trm5 (tRNA (guanine) methyltransferase Trm5): trm5delta (deletion, cell growth assay) PMID:37787768
- rad2: rad2delta (deletion, cell growth assay) PMID:37787768
- mks1: mks1delta (deletion, cell growth assay) PMID:37787768
- klp6: klp6delta (deletion, cell growth assay) PMID:37787768
- gar2: gar2delta (deletion, cell growth assay) PMID:37787768
- ubr1: ubr1delta (deletion, cell growth assay) PMID:37787768
- hal4: hal4delta (deletion, cell growth assay) PMID:37787768
- pac3: pac3delta (deletion, cell growth assay) PMID:37787768
- rsa1: rsa1delta (deletion, cell growth assay) PMID:37787768
- naa20 (NatB N-acetyltransferase complex catalytic subunit Naa20): naa20delta (deletion, cell growth assay) PMID:37787768
- tup12: tup12delta (deletion, cell growth assay) PMID:37787768
- psr1: psr1delta (deletion, cell growth assay) PMID:37787768
- syt22: syt22delta (deletion, cell growth assay) PMID:37787768
- rpp101 (ribosomal protein P1): rpp101delta (deletion, cell growth assay) PMID:37787768
- mkh1: mkh1delta (deletion, cell growth assay) PMID:37787768
- sod2: sod2delta (deletion, cell growth assay) PMID:37787768
- imp1: imp1delta (deletion, cell growth assay) PMID:37787768
- SPOM_SPCC18.17C: hsm3delta (deletion, cell growth assay) PMID:37787768
- pvg2 (Golgi 4,6-pyruvylated galactose (PvGal) residue biosynthesis protein Pvg2): pvg2delta (deletion, cell growth assay) PMID:37787768
- rpl35A02: rpl35A02delta (deletion, cell growth assay) PMID:37787768
- rok1 (ATP-dependent RNA helicase Rok1): rok1delta (deletion, cell growth assay) PMID:37787768
- SPOM_SPAC1F12.10C: SPAC1F12.10cdelta (deletion, cell growth assay) PMID:37787768
- rpl1201 (60S ribosomal protein uL11): rpl1201delta (deletion, cell growth assay) PMID:37787768
- cor1: cor1delta (deletion, cell growth assay) PMID:37787768
- myo52: myo52delta (deletion, cell growth assay) PMID:37787768
- his1: his1delta (deletion, cell growth assay) PMID:37787768
- mrc1 (claspin): mrc1delta (deletion, cell viability assay) PMID:34984977
- coq8: coq8delta (deletion, cell growth assay) PMID:37787768
- vps11: vps11delta (deletion, cell growth assay) PMID:37787768
